Organism: Schizosaccharomyces pombe
Source: Gene Ontology annotations
Aspect: molecular function
Evidence codes: EXP inferred from experiment; IDA direct assay

Genes annotated directly (2):
- duc1 (protein duc1): enables, IDA PMID:39239853
- opy1 (protein opy1): enables, EXP PMID:33172987

GO term: phosphatidylinositol-4,5-bisphosphate sensor activity
Binding to and responding, e.g. by conformational change, to changes in the cellular level of phosphatidylinositol-4,5-bisphosphate.
Identifier: GO:0140550
Synonyms: phosphatidylinositol-4,5-bisphosphate sensing activity
Parent terms: is a lipid sensor activity
